platelet-derived growth factor complex
Sus scrofa, Gene Ontology annotations

A protein complex consisting of two chains of platelet-derived growth factor (PDGF) subunits. PDGF dimers bind to PDGF receptors in the plasma membrane and induce receptor dimerization and activation. PDGFs are involved in a wide variety of signaling processes. PDGFs are found in all vertebrates where at least 2 different chains (A and B) exist. In human (and other mammals), four types of PDGF chains (A, B, C, and D) are known which form five different dimers (AA, AB, BB, CC and DD).

Identifier: GO:1990265
Parent terms: is a growth factor complex
Aspect: cellular component
Evidence codes: IEA electronic annotation

Genes annotated directly (1):
- PDGFB (platelet derived growth factor subunit B): part of, IEA
